chromosome segregation
Canis lupus familiaris, Gene Ontology annotations

The process in which genetic material, in the form of chromosomes, is organized into specific structures and then physically separated and apportioned to two or more sets. In eukaryotes, chromosome segregation begins with the condensation of chromosomes, includes chromosome separation, and ends when chromosomes have completed movement to the spindle poles.

Identifier: GO:0007059
Synonyms: chromosome division
Parent terms: is a cell cycle process
Child terms with annotated genes: spindle assembly (71); chromosome separation (9); nuclear chromosome segregation (170)
Aspect: biological process
Evidence codes: IBA biological aspect of ancestor; IEA electronic annotation

Genes annotated directly (3):
- SKA1 (spindle and kinetochore associated complex subunit 1): involved in, IEA; IBA
- SKA3 (spindle and kinetochore associated complex subunit 3): involved in, IEA; IBA
- SPC25 (SPC25 component of NDC80 kinetochore complex): involved in, IEA; IBA

Genes annotated directly: involved in, IBA; IEA (7):
CENPW NDEL1 TOP1 CENPT NEK2 CENPH CDK5RAP2

Genes annotated directly: involved in, IBA (5):
- AFMID (arylformamidase)
- BIRC5 (baculoviral IAP repeat containing 5)
- CDCA2 (cell division cycle associated 2)
- MKI67 (marker of proliferation Ki-67)
- NAA60 (N-alpha-acetyltransferase 60, NatF catalytic subunit)

Genes annotated directly: involved in, IEA (33):
- RPS3 (ribosomal protein S3)
- CENPN (centromere protein N)
- ARL8B (ADP ribosylation factor like GTPase 8B)
- CENPC (centromere protein C)
- CFAP100 (cilia and flagella associated protein 100)
- A0A8I3RTC5
- CENPF (centromere protein F)
- CENPE (centromere protein E)
- PPP2R1A (protein phosphatase 2 scaffold subunit Aalpha)
- NDE1 (nudE neurodevelopment protein 1)
- TTK (TTK protein kinase)
- SPC24 (SPC24 component of NDC80 kinetochore complex)
- DLGAP5 (DLG associated protein 5)
- SKA2 (spindle and kinetochore associated complex subunit 2)
- SETDB2 (SET domain bifurcated histone lysine methyltransferase 2)
- BRCA1 (BRCA1 DNA repair associated)
- UVRAG (UV radiation resistance associated)
- INCENP (inner centromere protein)
- MIS18A (MIS18 kinetochore protein A)
- USP44 (ubiquitin specific peptidase 44)
- SGO1 (shugoshin 1)
- A0A8I3P4P5
- NDC80 (NDC80 kinetochore complex component)
- OIP5 (Opa interacting protein 5)
- ABRAXAS2 (abraxas 2, BRISC complex subunit)
- TLK2 (tousled like kinase 2)
- NEK6 (NIMA related kinase 6)
- DSN1 (DSN1 component of MIS12 kinetochore complex)
- SPAG5 (sperm associated antigen 5)
- CIAO2B (cytosolic iron-sulfur assembly component 2B)
- HJURP (Holliday junction recognition protein)
- TLK1 (tousled like kinase 1)
- MTCL2 (microtubule crosslinking factor 2)

Further genes annotated to more specific terms (188):
A0A8I3MHE3, A0A8I3MRE1, A0A8I3MVX6, A0A8I3NMS6, A0A8I3NPG2, A0A8I3P3I5, A0A8I3PB01, A0A8I3PE27, A0A8I3S0P2, AAAS, ABRAXAS1, AKAP8, ANKRD53, ARHGEF10, AURKC, BAG6, C14orf39, C1orf146, CCDC61, CCDC66, CCNB1, CDCA5, CDCA8, CENATAC, CENPA,
CENPI, CENPK, CENPQ, CEP57, CHAMP1, CHEK2, CHMP1A, CHMP2A, CHMP2B, CHMP3, CHMP4A, CHMP4C, CHMP7, CLASP1, CLASP2, DCAF13, DDB1, DMC1, EML4, ESPL1, FANCD2, FBXO47, GEM, HAUS1, HAUS2,
HAUS5, HAUS6, HAUS7, HAUS8, HDAC3, HORMAD1, HORMAD2, IHO1, INO80, KASH5, KATNB1, KIF11, KIF12, KIF14, KIF18A, KIF18B, KIF20A, KIF20B, KIF21A, KIF21B, KIF22, KIF23, KIF27, KIF2B, KIF2C,
KIF3B, KIF4A, KIF7, KIFC1, KLHDC8B, KLHL22, KNL1, KNTC1, LATS1, LOC100682736, LOC100683373, LOC100684931, LOC100687713, LOC102152698, LOC102154136, LOC119864915, LOC119868166, LOC487020, LOC612779, LZTS2, M1AP, MAD1L1, MAP10, MAP1S, MAP9,
MAPRE1, MAPRE3, MEI4, MEIKIN, MEIOB, MEIOC, MIS12, MISP, MSH5, MZT1, NCAPD2, NCAPD3, NCAPG, NCAPG2, NCAPH, NCAPH2, NCOR1, NIPBL, NSL1, NUDC, NUF2, NUMA1, NUP62, PHF13, PIBF1,
PLK1, PPP2R1B, PRC1, PRICKLE1, PSMC3IP, PSRC1, PTEN, PTTG1, RAB11A, RAB24, RACGAP1, RAN, RECQL5, RNF212, RNF212B, RRS1, SAC3D1, SACK1D, SEH1L, SGO2, SMARCAD1, SMC1A, SMC2, SMC3, SMC4,
SPATA22, SPDL1, SPICE1, STAG2, SUN1, SYCE1, SYCE1L, SYCE2, SYCE3, SYCP1, TERB1, TERB2, TEX11, TEX12, TEX14, TEX15, TOP2A, TOP2B, TOP3A, TPX2, TRAPPC12, TRIP13, TTN, TUBG1, TUBG2,
TUBGCP2, TUBGCP3, TUBGCP4, TUBGCP5, TUBGCP6, UHRF1, VPS4A, WAPL, WASHC5, WRAP73, ZNF207, ZW10, ZWINT
